microRNA set: GO0010759 positive regulation of macrophage chemotaxis
Species: Mus musculus
Database: miEAA, miRWalk GO mature

microRNAs (6):
mmu-miR-122-5p, mmu-miR-15a-5p, mmu-miR-17-5p, mmu-miR-362-5p, mmu-miR-425-5p, mmu-miR-758-3p
